PMC8444148-NIHMS1529754-supplement-1529754 Tab S2.xlsx-downregulated In ATF4OE-RNA-seq Of C3 ATF4 OE And C3 Neurons ATF4
Homo sapiens, Enrichr library Rummagene transcription factors

Study: PMC8444148
Set type: gene sets mined from supplementary tables of open-access papers
Resource: https://rummagene.com/

Genes (1440):
ABCA1, ABCA8, ABHD11, ABLIM1, ABTB1, ABTB3, ACADVL, ACE2, ACOT1, ACOT2, ACOX2, ACP6, ACSF2, ACSS1, ACSS3, ACTA2, ACTN1, ACVRL1, ADAM12, ADAM19, ADAM33, ADAMTS1, ADAMTS12, ADAMTS14, ADAMTS15,
ADAMTS16, ADAMTS18, ADAMTS8, ADAMTS9, ADCY8, ADCYAP1R1, ADGRA2, ADGRG2, ADORA2B, ADPRH, ADRB2, AEBP1, AFAP1L2, AFF1, AFF3, AGA, AGPAT2, AGPAT3, AGT, AHNAK, AJAP1, AJUBA, AK4, AK4P3, ALDH1A1,
ALDH1A2, ALDH1L1, ALG2, ALKAL1, ALOX15, ALOX5, ALOXE3, ALPK2, ALX4, AMOT, AMZ2, ANGPT1, ANGPTL2, ANKRD1, ANKRD29, ANO2, ANTXR2, ANXA1, ANXA11, ANXA2R, ANXA3, APCDD1, APLNR, APOBEC3B, APOBEC3D,
APOBEC3F, APOBEC3G, APOBEC3H, APOE, APOL1, APOL2, APOL6, AQP1, AQP4, AQP5, AR, ARAP1, ARAP2, ARHGAP24, ARHGAP26, ARHGAP29, ARHGAP31, ARHGAP42, ARHGEF1, ARHGEF17, ARHGEF3, ARHGEF37, ARHGEF5, ARHGEF6, ARL4A,
ARMC3, ARMCX5, ARPC3, ARSI, ASPDH, ASPN, ASS1, ASTE1, ASXL2, ATF3, ATL3, ATOH1, ATOH8, ATP11C, ATP13A5, ATP1A2, ATP2B1, ATP6V1C2, ATP8B1, AXIN2, B3GALNT1, B3GALT5, B3GLCT, B3GNT9, B4GALT1,
BAALC, BACE2, BAG3, BAIAP3, BAMBI, BARHL1, BATF3, BBOX1, BCAR3, BCO1, BHLHE40, BHLHE41, BMAL1, BMP1, BMP2, BMP4, BMP5, BMP6, BNC1, BNC2, BOC, BTC, C1QL1, C1QL4, C1R,
C2CD2, C4A, C4B, C4B_2, CA14, CA4, CABS1, CACHD1, CADPS2, CALCA, CALHM5, CAPN3, CARD10, CAST, CASZ1, CAV1, CAV2, CAVIN1, CAVIN2, CBLN1, CBLN3, CCBE1, CCDC102A, CCDC125, CCDC146,
CCDC154, CCDC160, CCDC170, CCDC190, CCDC3, CCDC60, CCDC80, CCIN, CCL25, CCN1, CCN2, CCN3, CCR1, CCS, CD109, CD2, CD248, CD36, CD38, CD4, CD44, CD9, CD93, CDC42BPG, CDC42EP1,
CDC42EP5, CDH13, CDH6, CDHR3, CDK16, CDKN2A, CDKN2B, CDON, CEBPB, CEBPD, CENPV, CEP192, CEP85L, CER1, CERCAM, CES3, CFAP43, CFAP47, CFAP70, CFI, CFLAR, CGNL1, CHAD, CHCHD2, CHCHD2P9,
CHD1L, CHM, CHRFAM7A, CHRNA10, CHRNA7, CHST13, CHST15, CLCF1, CLDN1, CLDN3, CLDN9, CLEC11A, CLEC18A, CLEC18B, CLEC18C, CLEC2D, CLIC6, CLMN, CLSTN2, CLYBL, CMYA5, CNFN, CNKSR3, CNN1, CNTN2,
CNTNAP3, CNTNAP3B, CNTNAP3C, COBL, COBLL1, COG4, COL12A1, COL14A1, COL16A1, COL17A1, COL18A1, COL1A1, COL1A2, COL22A1, COL23A1, COL27A1, COL2A1, COL3A1, COL4A4, COL4A5, COL4A6, COL5A1, COL5A2, COL5A3, COL6A1,
COL6A2, COL6A3, COL8A1, COL8A2, COL9A1, COL9A2, COLEC12, COLGALT2, COMT, COPZ2, CP, CPA4, CPEB1, CPNE9, CPS1, CPT1A, CPVL, CPXM2, CRABP2, CRACDL, CREB3L1, CREB3L2, CRISPLD2, CRYAB, CRYBB3,
CRYZ, CSF1, CSNK1D, CSPG4, CSRNP1, CTBS, CTF1, CTNNA3, CTPS2, CTSA, CTSH, CTSL, CTSO, CTSV, CTXND1, CUBN, CXCL1, CXCL12, CXCL14, CXCL2, CXCL3, CXCL5, CXCL6, CYBRD1, CYP1B1,
CYP24A1, CYP2E1, CYP39A1, CYS1, DAB2, DACH2, DACT2, DAPL1, DCDC2B, DCN, DCT, DDB2, DDIT4L, DDO, DDR2, DDX56, DDX60, DECR1, DEF6, DENND2B, DHRS4, DHRS4L1, DHRS4L2, DIAPH2, DIPK1C,
DISP1, DKK1, DKK2, DLC1, DLEC1, DMD, DMGDH, DMKN, DMRT3, DNAH5, DNAI3, DNAJB2, DNAJC15, DNAJC22, DNAJC3, DNPEP, DOCK10, DOK7, DRC1, DRC11, DRC4, DRD1, DRD2, DRGX, DSC2,
DSP, DTX3L, DUSP5, DYNLT5, ECHDC2, ECM2, EDA, EDA2R, EDAR, EDN1, EDN3, EDNRA, EDNRB, EFHC2, EFHD1, EGFL6, EGFR, EGLN3, EHD2, EHD4, ELF4, ELK3, ELN, EMC10, EMILIN1,
EMP1, EMP2, EMP3, ENO3, ENPEP, ENPP2, EOGT, EPAS1, EPB41L3, EPHA7, EPHX2, ERAP1, ERICH2, ERN1, ESPN, EVA1A, EVC, EYA2, EYA4, F5, F8, FAM110C, FAM110D, FAM111A, FAM114A1,
FAM117A, FAM135B, FAM163A, FAM167A, FAM174B, FAM20A, FAM43A, FAM89A, FAM90A1, FAM90A10, FAM90A12, FAM90A13, FAM90A14, FAM90A15, FAM90A16, FAM90A17, FAM90A18, FAM90A19, FAM90A20, FAM90A22, FAM90A23, FAM90A24, FAM90A26, FAM90A27P, FAM90A2P,
FAM90A5, FAM90A7, FAM90A8, FAM90A9, FAP, FAS, FAT1, FBLN2, FBLN5, FBN1, FBN2, FBXO2, FCGRT, FECH, FER1L6, FGF1, FGF17, FGF18, FHIP1A, FHL5, FIBIN, FICD, FLNB, FLNC, FLT1,
FLVCR2, FMO1, FMO4, FMOD, FN1, FNDC1, FNDC7, FOLR1, FOSL1, FOSL2, FOXA1, FOXA2, FOXB1, FOXC1, FOXC2, FOXD4, FOXD4L1, FOXD4L3, FOXD4L4, FOXD4L5, FOXD4L6, FOXF1, FOXF2, FOXJ1, FOXL2,
FOXO1, FOXS1, FRAS1, FREM1, FREM2, FRMD6, FRMPD3, FRMPD4, FRZB, FUCA2, FYB2, FZD6, GABRE, GABRR2, GAL3ST2, GALNT12, GALNT3, GALNT5, GASK1A, GASK1B, GATA6, GATM, GBP1, GBP2, GBP3,
GBX2, GCFC2, GCNT4, GDF7, GDNF, GDPD2, GEMIN8, GFAP, GFRA2, GGACT, GGT5, GGTA1, GHDC, GHR, GHRHR, GJA1, GJD3, GLI1, GLIPR1, GLT8D2, GMPPB, GMPR, GNG11, GNG12, GPC3,
GPD2, GPNMB, GPR35, GPR87, GPRASP1, GPX7, GREB1L, GREM1, GRID2, GRIN2A, GRIN2C, GRM1, GRM8, GRPR, GRTP1, GSN, GSTM2, GSTM4, GUCY2F, GXYLT2, GYG1, GYPC, HACD4, HADHB, HDAC8,
HEG1, HEPH, HEPHL1, HGF, HLA-DRA, HMCN1, HMCN2, HMOX1, HMX1, HNMT, HOGA1, HOXA2, HOXA3, HOXA5, HOXA6, HOXA7, HOXB2, HOXB3, HOXB4, HOXB5, HOXB6, HOXB8, HOXB9, HOXD3, HOXD4,
HPX, HRH1, HS3ST1, HS3ST3A1, HS3ST4, HSD11B2, HSD17B2, HSPA1L, HSPB8, HTR2C, HTRA1, HYAL4, IBSP, ICAM1, ICOSLG, ID3, IFI35, IFIH1, IFIT1, IFIT1B, IFIT2, IFIT3, IFITM10, IFITM2, IFITM3,
IFTAP, IGDCC4, IGFBP3, IGFBP7, IGSF1, IGSF5, IL13RA1, IL17B, IL17RA, IL1A, IL2RB, IL34, IL4R, IL6R, IL6ST, ILDR2, IMPG2, INHBA, INHBB, INHBE, INPP4B, INSYN2B, IPO4, IQSEC2, IRAG1,
IRF4, IRS4, IRX1, IRX2, IRX3, IRX5, IRX6, ISG20, ISLR, ITGA11, ITGA5, ITGA7, ITGA9, ITGB3, ITGB4, ITPKB, ITPR1, ITPR2, ITPRIPL2, JADE3, JAM2, JCAD, JHY, JOSD2, JPH2,
KATNAL2, KAZALD1, KCNG2, KCNIP3, KCNJ2, KCNJ4, KCNK13, KCNK15, KCNK6, KCNMB1, KCNQ1, KCNQ4, KCTD14, KDM6A, KIAA1217, KIAA1614, KIAA1671, KIF26B, KIRREL2, KL, KLF2, KLF5, KLHDC7B, KLHL4, KLRG2,
KREMEN1, KRT18, LAMA3, LAMA4, LAMB1, LAMB2, LAMC1, LAMP3, LBX1, LCN9, LDHD, LDLRAD4, LDLRAP1, LGALS1, LGI1, LGR4, LHFPL1, LHFPL2, LIF, LIMS2, LIPT2, LMCD1, LMOD1, LMX1A, LMX1B,
LONRF3, LPAR3, LPCAT2, LRATD2, LRBA, LRIG3, LRP10, LRP1B, LRRC2, LRRC27, LRRC4B, LRRC9, LSMEM1, LSMEM2, LSR, LTBP3, LUM, LXN, LYN, LYNX1, LYNX1-SLURP2, MAB21L2, MAFA, MAL, MALRD1,
MAMLD1, MAN1A1, MAN2A1, MAN2C1, MAOB, MAP10, MAP3K5, MAP3K8, MAP7, MAP7D3, MARCHF3, MARVELD1, MATN2, MBNL3, MC5R, MCTP2, MECOM, MEGF10, MEGF11, MEGF6, MEOX1, MET, METTL24, MFAP2, MFAP4,
MGAM, MGAM2, MGP, MGST2, MICAL2, MID2, MKX, MMP14, MMP2, MMP23B, MMP25, MMRN1, MOB3C, MOS, MOSPD2, MOV10, MRPL36, MRRF, MS4A6A, MS4A6E, MS4A8, MSC, MSN, MSRB3, MSX1,
MSX2, MTARC2, MTERF1, MTG1, MTHFS, MTM1, MTMR1, MTMR11, MUC20, MUC4, MXRA8, MYBPC1, MYH15, MYH9, MYL12A, MYL12B, MYL9, MYLIP, MYO1E, MYO5B, MYO5C, MYO7A, MYOF, NAT8, NAT8B,
NAV2, NCKAP5, NDNF, NEBL, NEFH, NEK11, NEK8, NEXN, NFATC1, NFATC2, NFIA, NFIC, NFIX, NGEF, NGF, NHS, NHSL2, NIBAN1, NID1, NID2, NKD1, NKPD1, NKX2-5, NKX3-2, NKX6-1,
NLRC5, NLRP2, NLRP7, NME8, NMI, NMRAL1, NMRK2, NOD1, NPPA, NPPB, NPPC, NPR3, NQO1, NR0B1, NR3C1, NRAP, NT5E, NTF3, NTMT2, NTN5, NUPR1, NXT2, OASL, OCA2, ODAD2,
OGN, OLFML1, OLFML2A, OLFML2B, OLIG3, OR52N4, OSBPL10, OSBPL3, OSMR, OSTN, OXCT2, P3H2, P4HA2, PABPC4L, PABPC5, PACSIN3, PALD1, PALLD, PAMR1, PAPLN, PAPSS2, PARM1, PARP10, PARP12, PARP14,
PARP9, PAX3, PAX7, PAX8, PBXIP1, PCARE, PCBP3, PCDH18, PCDH8, PCDHA11, PCDHGA3, PCDHGB6, PCP4, PCSK5, PDE1C, PDGFA, PDGFB, PDGFD, PDIA5, PDK3, PDK4, PDLIM3, PDPN, PDZK1, PDZK1P1,
PEAK1, PEAR1, PERP, PGA3, PGA4, PGA5, PGM5, PGPEP1, PHACTR2, PHEX, PHKA2, PHKG1, PHLDA2, PHOX2B, PHYKPL, PIEZO1, PIEZO2, PIGA, PIPOX, PIRT, PITX1, PITX2, PKHD1L1, PLA2R1, PLAAT3,
PLAC9, PLAU, PLB1, PLCD4, PLCG2, PLD1, PLD2, PLD6, PLEC, PLEK, PLEKHA4, PLEKHF1, PLEKHG1, PLEKHG6, PLK5, PLOD1, PLSCR1, PLSCR4, PLXDC1, PLXDC2, PMCH, PMCHL1, PMCHL2, PMP22, PODN,
PODNL1, POLL, PON2, POSTN, POU2AF3, POU4F1, PPARGC1A, PPFIBP2, PPIC, PPL, PPP1R14A, PPP1R14C, PPP1R1B, PPP1R1C, PPP1R3B, PPP1R3C, PPP1R3G, PPP4R4, PRDM13, PRDM5, PREX1, PRICKLE2, PRIMA1, PRKG1, PRND,
PROCR, PROS1, PRPH, PRPS2, PRR18, PRRX1, PRRX2, PRTG, PRX, PSEN2, PSMD5, PTF1A, PTGDS, PTGER2, PTGS1, PTK2B, PTPN14, PTPRCAP, PWWP3B, PXN, PYROXD2, QPRT, QTGAL, RAB11FIP1, RAB20,
RAB32, RAB36, RAB3IL1, RAB40A, RAB40AL, RAB40B, RAET1E, RAET1G, RAET1L, RAI2, RANBP2, RAPGEF3, RARB, RARG, RASEF, RASGRF2, RASSF10, RASSF3, RASSF9, RBM47, RBMS1, RBP1, RCN3, RD3, RDH10,
RERG, REST, RETREG1, RETSAT, RFTN2, RFX4, RGS11, RGS3, RHBDF1, RHOC, RHOD, RHOU, RIGI, RIN3, RIOX2, RIPK4, RIPPLY1, RIPPLY3, RMDN2, RNASE1, RNF181, RNF217, RNF43, RNLS, ROBO3,
ROR1, ROR2, RPF2, RPGR, RPS6KA3, RRAD, RRBP1, RREB1, RSPH4A, RSPO1, RSPO2, RSPO3, RTKN, RTL5, RUBCNL, RUNX2, RUSF1, RYR1, S100A11, S100A13, S100A16, S100A6, S100B, S1PR5, SACK1E,
SACK1G, SAMD11, SAMD15, SAMD9L, SAPCD1, SARDH, SASH1, SCARF2, SCART1, SCN1B, SCUBE2, SDC2, SDSL, SEC14L2, SELENBP1, SELENOS, SELENOV, SEMA3B, SEMA3C, SEMA6D, SERPINB6, SERPINE1, SERPINH1, SERPINI2, SESN3,
SFRP4, SGMS2, SGPP2, SH3BGR, SH3D19, SH3RF2, SHANK1, SHE, SHISA4, SHROOM1, SHROOM4, SIX5, SKAP2, SKOR1, SLC12A1, SLC15A2, SLC17A8, SLC18A1, SLC20A2, SLC22A3, SLC22A4, SLC25A35, SLC25A43, SLC25A48, SLC27A6,
SLC30A8, SLC34A3, SLC38A11, SLC39A12, SLC4A11, SLC4A5, SLC5A12, SLC5A2, SLC5A9, SLC7A6, SLC7A8, SLC9A7, SLCO1A2, SLFN5, SLIT2, SLIT3, SLITRK4, SLX1A, SLX1B, SMAD3, SMAD6, SMAD7, SMCO3, SMIM10L1, SMOC1,
SMOC2, SNAI1, SNED1, SNTA1, SNTB1, SNX17, SOCS2, SOCS3, SOD3, SOST, SOX13, SOX17, SP110, SPAG1, SPARCL1, SPATA18, SPATA6, SPEF2, SPHK1, SPRN, SPSB1, SPTLC3, SQOR, SRPX, SRPX2,
SSC5D, ST6GALNAC3, STAT6, STBD1, STC2, STEAP3, STING1, STK33, STK36, STOM, STRIP2, STUM, STX11, STX4, SULF1, SULT1C2, SULT1C3, SULT1C4, SUPT4H1, SUSD5, SV2C, SWAP70, SYNC, SYNDIG1, SYNJ2,
SYNPO, SYNPO2, SYPL2, SYT17, SYT2, SYT3, SYT9, SYTL4, SYTL5, TAB3, TAGLN, TANC1, TAP1, TBX1, TBX15, TBX2, TBX5, TC2N, TCEA3, TCF12, TCF24, TCF7L1, TEAD3, TENM2, TENT5A,
TENT5B, TENT5C, TEX22, TFAP2A, TFAP2B, TFCP2L1, TFPI2, TGFB1I1, TGFB2, TGFB3, TGFBI, TGFBR2, THBD, THBS1, THBS2, THEMIS, THNSL2, TICAM1, TIMP3, TJP1, TKTL1, TLCD2, TLN1, TLR3, TLX3,
TM4SF1, TMCC3, TMEM119, TMEM121, TMEM163, TMEM164, TMEM176B, TMEM204, TMEM214, TMEM217, TMEM217B, TMEM221, TMEM234, TMEM255A, TMEM51, TMEM63A, TMEM72, TMIE, TMOD1, TMTC1, TNFAIP2, TNFRSF10A, TNFRSF10B, TNFRSF10C, TNFRSF10D,
TNFRSF11A, TNFRSF11B, TNFRSF12A, TNFRSF1A, TNFRSF21, TNK1, TNMD, TNNC1, TNS3, TOM1, TOR1AIP1, TP53I13, TPBG, TPCN1, TPD52L1, TPM2, TPPP3, TPST2, TRABD2B, TRAM2, TRIM21, TRIM25, TRIM38, TRIM50, TRIM56,
TRIM66, TRIM67, TRNP1, TRPA1, TRPC4, TRPC5OS, TRPM3, TSHR, TSHZ3, TSPYL5, TTN, TUBA4A, TWIST1, TWIST2, TXLNB, TXNRD2, TXNRD3, TYMS, TYW3, UAP1L1, UBA7, UBQLNL, UBTD1, ULBP1, ULBP2,
ULBP3, ULK4, UNC5B, UNC5C, USP17L1, USP17L10, USP17L11, USP17L12, USP17L13, USP17L15, USP17L17, USP17L18, USP17L19, USP17L2, USP17L20, USP17L21, USP17L22, USP17L24, USP17L25, USP17L26, USP17L27, USP17L28, USP17L29, USP17L3, USP17L30,
USP17L4, USP17L5, USP17L6P, USP17L7, USP17L8, USP18, USP41P, USP43, UST, UTP14A, UTP14C, VANGL1, VASN, VCL, VEGFC, VIPR2, VIT, VMP1, VSIR, VSTM4, VWA1, VWA3A, VWF, WARS1, WDR97,
WLS, WNT1, WNT10B, WNT11, WNT2B, WNT3, WNT3A, WNT4, WNT5A, WNT5B, WNT9A, WSCD2, WTIP, WWC1, WWC2, WWTR1, XK, XKR6, YBX3, ZBTB32, ZBTB7B, ZC3HAV1, ZCCHC24, ZCWPW1, ZDHHC1,
ZDHHC16, ZDHHC22, ZFP36L1, ZFX, ZHX2, ZIC1, ZIC4, ZIC5, ZMAT1, ZNF239, ZNF275, ZNF518B, ZNF648, ZNF703, ZNRF3
